# TG(20:5(5Z,8Z,11Z,14Z,17Z)/20:0/20:5(5Z,8Z,11Z,14Z,17Z))

Organism: Homo sapiens
Source: Harmonizome dataset HMDB Metabolites of Enzymes
Set type: metabolite
Association: protein-metabolite associations by manual literature curation
Measurement: association by literature curation

Genes (34):
APOA1, APOA4, APOA5, APOB, APOC3, APOE, CD36, CEL, CES1, CETP, CPT1A, CPT1B, CPT2, DGAT1, DGAT2, LIPA, LIPC, LIPE, LIPF, LIPG, LPL, MGLL, MOGAT1, MOGAT2, MOGAT3,
MTTP, P4HB, PLB1, PNLIP, PNLIPRP1, PNLIPRP2, PNPLA3, PNPLA4, SLC27A1

Link: http://www.hmdb.ca/metabolites/HMDB55701
